Organism: Homo sapiens
Source: miEAA, GO Annotations indirect mature

microRNAs (36):
- hsa-miR-10a-5p
- hsa-miR-1178-5p
- hsa-miR-1260a
- hsa-miR-1260b
- hsa-miR-136-5p
- hsa-miR-139-3p
- hsa-miR-1470
- hsa-miR-16-5p
- hsa-miR-188-3p
- hsa-miR-2115-5p
- hsa-miR-23a-3p
- hsa-miR-25-5p
- hsa-miR-3156-3p
- hsa-miR-329-3p
- hsa-miR-362-3p
- hsa-miR-3909
- hsa-miR-3977
- hsa-miR-4287
- hsa-miR-4469
- hsa-miR-4667-3p
- hsa-miR-4685-3p
- hsa-miR-4716-5p
- hsa-miR-4780
- hsa-miR-4795-5p
- hsa-miR-515-5p
- hsa-miR-516a-3p
- hsa-miR-516b-3p
- hsa-miR-519e-5p
- hsa-miR-623
- hsa-miR-629-3p
- hsa-miR-658
- hsa-miR-6749-3p
- hsa-miR-6780b-3p
- hsa-miR-6852-3p
- hsa-miR-7162-5p
- hsa-miR-873-5p

microRNA set: uniporter activity (GO:0015292)
